Large Intestine-large Intestine Goblet Cell
Homo sapiens, Enrichr library Tabula Sapiens

Set type: marker genes of a cell type
Resource: https://tabula-sapiens-portal.ds.czbiohub.org/

Genes (100):
ACTG1, AGR2, B2M, CLCA1, CLDN3, CLDN4, COX4I1, EEF1A1, ELF3, EPCAM, FAM3D, FCGBP, FOS, FOSB, FTH1, HSP90AA1, IER2, IER3, JUN, KRT18, KRT19, KRT8, LGALS3, LGALS4, MT-ATP6,
MT-ATP8, MT-CO1, MT-CO2, MT-CO3, MT-CYB, MT-ND1, MT-ND2, MT-ND3, MT-ND4, MT-ND4L, MT-ND5, MUC2, MYL6, PHGR1, PIGR, PTMA, RAB11FIP1, RPL11, RPL12, RPL13A, RPL18, RPL18A, RPL19, RPL21, RPL26,
RPL27A, RPL28, RPL29, RPL30, RPL32, RPL34, RPL35, RPL35A, RPL36, RPL37, RPL37A, RPL38, RPL39, RPL41, RPL7A, RPL8, RPL9, RPLP1, RPLP2, RPS11, RPS14, RPS15, RPS15A, RPS18, RPS19,
RPS2, RPS21, RPS23, RPS24, RPS27, RPS28, RPS29, RPS3, RPS6, RPS8, RPS9, S100A10, S100A6, SERF2, SPINK1, SQSTM1, ST6GALNAC1, TFF1, TFF3, TMSB10, TMSB4X, TPM1, TPT1, WFDC2, ZG16
